PMC6996832-pone.0228590.s007.xlsx-siHOXC6 Up-regulated genes-Unnamed 1
Homo sapiens, Enrichr library Rummagene signatures

Study: PMC6996832
Set type: gene sets mined from supplementary tables of open-access papers
Resource: https://rummagene.com/

Labelled up (1405):
AAAS AASS ABCA5 ABCC1 ABCC5 ABCG2 ABHD11 ABHD15 ABI1 ABR ABT1 ABTB1 ABTB2 ACAD10 ACAD9 ACADS ACADSB ACADVL ACAT1 ACBD4 ACBD5 ACE ACER2 ACHE ACIN1
ACO1 ACOT8 ACOX1 ACP6 ACSL3 ACTA2 ADAM11 ADAM8 ADAMTS1 ADCK1 ADCK5 ADCY6 ADGRB1 ADGRL2 ADIPOR1 ADSS1 AEBP1 AFG3L2 AGO4 AGPAT2 AGPAT3 AGTRAP AHCY AHI1 AHNAK2
AHRR AIFM1 AIFM2 AIFM3 AK3 AKAP9 AKR1A1 AKTIP ALAS1 ALB ALCAM ALDH3B1 ALDH5A1 ALDH9A1 ALDOC ALG3 ALOXE3 AMER3 AMIGO2 AMPD2 ANAPC5 ANG ANGEL1 ANKRD13C ANKRD16
ANKRD26 ANKRD46 ANKRD52 ANKRD9 ANO5 ANO8 ANP32A ANP32CP ANXA1 ANXA2 ANXA2P2 ANXA4 ANXA5 AP1G2 AP2A1 AP2M1 AP3S1 APBA3 APBB3 APEH APLP1 APP AQP3 ARFGEF1 ARHGAP12
ARHGAP29 ARHGAP32 ARHGEF17 ARID3A ARID4A ARID4B ARID5B ARL1 ARL2BP ARMCX5 ARMCX5-GPRASP2 ARRDC2 ARRDC3 ARSA ASCC3 ASS1 ATAD3A ATAD3B ATAD3C ATG14 ATG16L2 ATG2B ATOSA ATOSB ATP10D
ATP13A2 ATP1B1 ATP2B1 ATP5F1A ATP5F1B ATP5MC1 ATP5MG ATP5MGL ATP6V0B ATP6V1A ATP8A1 ATPAF1 ATRN ATXN2 ATXN7L3 ATXN7L3B AVL9 AXIN2 B3GALNT1 B3GNT3 B4GALT3 B4GALT4 B4GAT1 BAG4 BAHCC1
BAIAP3 BAZ1A BAZ2A BAZ2B BBLN BBS10 BBS2 BCAM BCDIN3D BCL11A BCL3 BCL7A BCOR BCORL1 BCS1L BDP1 BECN1 BIK BLCAP BLVRB BMP2 BRMS1L BRWD1 BSG BTBD8
BTBD9 BTG3 BTRC C1GALT1 CA11 CA8 CAB39 CAB39L CAD CADPS2 CALCOCO1 CAMK2B CAP1 CAPN1 CAPRIN2 CAPS2 CAPZA1 CARD10 CATSPERG CAV1 CBX6 CC2D1B CCDC112 CCDC117 CCDC78
CCDC9B CCNE2 CCS CD9 CDC14A CDC25B CDC34 CDC37L1 CDC42BPG CDC50A CDH2 CDK8 CDKN1B CDS2 CELSR2 CEMIP2 CENPT CEP290 CFL2 CGN CHD3 CHD7 CHD9 CHMP2B CHORDC1
CHPT1 CHRNE CIB1 CIRBP CLASP2 CLCN6 CLIC1 CLK1 CLK2 CLOCK CNNM1 CNNM4 CNOT11 CNOT12 CNTNAP1 COCH COG6 COL27A1 COL4A5 COL5A2 COL6A1 COL7A1 COL9A2 COLEC12 COMTD1
COPG2 COQ10B COQ3 CORO1B CORO2A COX8A CPE CPEB2 CPEB3 CPNE3 CPNE7 CPNE8 CPPED1 CPT1C CPT2 CRABP2 CREB3L4 CREBRF CREG1 CRK CRNKL1 CROCC2 CRYBG3 CRYL1 CS
CSNK1E CSPP1 CSRNP2 CSRP2 CST3 CTNNB1 CTSA CTSB CTSF CTSH CTSL CTSV CTSZ CUL4B CUL7 CWF19L2 CXCL16 CYB5R3 CYC1 CYTH1 CYTH3 DAG1 DALRD3 DAP3 DAZAP2
DBI DBNL DCAF5 DCAF6 DCBLD1 DCST2 DCXR DDAH1 DDB1 DDIT4L DDN DDX24 DDX39B DDX46 DDX5 DDX52 DECR1 DECR2 DEGS1 DENND11 DENND4B DGAT1 DGAT2 DGKA DHRS3
DHRS7 DHX37 DHX40 DHX57 DIP2B DIPK1A DIPK2A DISP1 DLD DMTF1 DMXL2 DNAJC4 DNM1 DOCK4 DOCK6 DOK6 DOP1A DPP7 DRAM1 DSC2 DSG2 DSP DTX4 DUSP2 DUSP9
DYNC2H1 DYNC2LI1 E2F5 ECH1 ECHDC3 EDIL3 EDN2 EEA1 EEF1A1 EEF1A1P5 EEF1A2 EEF1D EEF2 EEPD1 EFNA1 EFR3A EIF2AK4 EIF2S3 EIF2S3B EIF3E EIF3K EIF4G3 EIF5B ELAPOR1 ELF5
ELFN1 ELL ELMO3 ELMOD1 EMC10 EME2 EML6 EMP1 ENC1 ENDOD1 ENO2 ENO3 ENPP4 ENPP5 ENTPD2 ENTPD6 EOGT EPDR1 EPG5 EPHA4 EPHX1 EPS15 EPS8L2 ERBB2 ERBB3
ERC1 ERCC1 ERCC2 ERGIC1 ERGIC2 ERLIN1 ERLIN2 ERO1B ESF1 ESRP2 ESYT1 EVL FAAH FADS3 FAM110B FAM111A FAM135A FAM174A FAM184A FAM217B FAM220A FAM220BP FAM234B FAM3A FAM50A
FAM8A1 FBXL15 FBXO10 FBXO22 FBXO4 FBXW11 FBXW7 FCSK FDXR FGFR3 FHIP1B FHOD1 FIBCD1 FIG4 FIS1 FKBP11 FKBP3 FKBP9 FLVCR2 FNBP1 FNBP4 FOXP2 FRS2 FSTL1 FSTL3
FTL FUCA1 FUOM FXN FYTTD1 FZD4 FZD8 GAA GABBR1 GABRA1 GABRE GABRQ GADD45B GALE GALK1 GALNT2 GALNT3 GALNT7 GALT GAPDH GATA2 GC GCDH GDF11 GDI1
GET1 GFI1 GFUS GGT1 GGT2P GGT3P GGTLC1 GGTLC2 GGTLC3 GIGYF1 GINM1 GIPC1 GJA1 GLCCI1 GLI1 GLS GNG13 GNPTAB GNS GOLGA4 GOLM1 GPATCH8 GPI GPM6A GPR137
GPR137C GPR160 GPR27 GPR37 GPRASP2 GRAMD1A GREB1L GRIA2 GRID2IP GSTK1 GSTO1 GTF2E1 GTPBP3 GULP1 GYG1 H2AZ1 HADH HADHB HARS2 HBP1 HDAC1 HDHD3 HDHD5 HEATR5A HEBP1
HEBP2 HECTD3 HEMK2 HERC3 HERC4 HEXB HEXD HGF HGFAC HGSNAT HIBADH HID1 HIF1AN HIP1R HLA-DQB1 HLA-DQB2 HMGA1 HMGA2 HMOX1 HNRNPC HNRNPCL1 HNRNPCL2 HNRNPCL4 HNRNPD HNRNPDL
HNRNPU HOXA10 HOXA13 HOXB3 HOXB8 HPN HPS5 HPS6 HSD11B2 HSD17B10 HSD3B7 HSF4 HSP90AB1 HSP90AB3P HSPA1B HSPA4 HSPA4L HTRA1 HTT IAH1 IARS2 ICAM5 ID3 IDH2 IDH3B
IDH3G IDUA IFI35 IFIH1 IGFBP2 IGSF8 IKZF2 IL11RA IL17RC IL17RE IMPDH1 IMPDH2 INPP5A INPPL1 INTS15 INTS6L INTS8 IPO7 IPPK IRAK2 IRF3 IRS2 ISYNA1 ITCH ITGA3
ITGAV ITM2B ITPKB ITPR2 ITPRIPL2 ITSN1 IVD JADE2 JARID2 JAZF1 JUNB KANSL1 KARS1 KBTBD11 KCNC3 KCNC4 KDM5B KDM7A KHDC4 KIAA0513 KICS2 KIF21A KIF27 KIF3A KIF5C
KIFAP3 KIFC2 KLC1 KLHDC2 KLHL12 KLHL13 KLHL28 KLK1 KLK10 KMT2B KMT2E KPTN KRABD5 KREMEN2 KRT8 LACTB LAGE3 LAMA5 LAMB1 LAMB2 LAMC1 LAMTOR5 LAPTM4A LDHD LENG8
LENG9 LETM1 LETM2 LETMD1 LFNG LGALS1 LGR5 LHPP LIG4 LIMA1 LIPA LLGL2 LMBR1L LMF1 LMLN LMTK3 LPAR2 LPCAT3 LPL LRFN4 LRPAP1 LRRC34 LRRC8A LRWD1 LSM14B
LTBP2 LUC7L3 LYPLA2 LYST MAFB MAGEA10 MAGEA11 MAGEA3 MAGEA4 MAGEA6 MAGEA8 MAGEA9 MAGEA9B MAGED1 MAGEE1 MAN2A1 MAN2B1 MAN2C1 MANBA MANSC1 MAP1A MAP2K4 MAP3K1 MAP3K12 MAP3K4
MAP4K3 MAP7 MAPK12 MAPK15 MARCKSL1 MARS2 MARVELD2 MAT2A MATN2 MCCC1 MCL1 MDH1 MDK MDN1 ME2 MEAF6 MEGF6 MEST MFAP1 MFN1 MFSD1 MGRN1 MIB2 MICALL2 MICU1
MID2 MIER1 MIF4GD MIGA1 MIMS2 MINDY1 MIOS MIPEP MISP MKNK2 MLH3 MLXIPL MMP11 MNMIP1 MNT MORC3 MORF4L1 MOV10 MPC2 MPDZ MPP1 MPV17 MRNIP MROH6 MRPL24
MRPL28 MRPL32 MRPS18B MRPS22 MRPS27 MRPS9 MRS2 MT-ATP6 MTHFR MTIF2 MVB12B MVP MYCBP2 MYL6 MYL6B MYO15B MYO1B MYO5A MYO9A MYOF MYT1 NAA38 NAAA NACA NACC2
NAGK NAP1L1 NAP1L3 NAPRT NARF NAXE NBAS NBEA NBEAL2 NCAM2 NCEH1 NCOA2 NDN NDUFA3 NDUFAF1 NDUFB1 NDUFB4 NDUFB8 NDUFS2 NDUFS3 NDUFS7 NDUFV1 NECAP1 NEK11 NEK8
NEK9 NET1 NEURL4 NFS1 NGEF NIPA1 NIPBL NIPSNAP1 NIPSNAP3A NIPSNAP3B NIT1 NKIRAS1 NLN NLRX1 NME1 NMRK1 NMT2 NOL6 NOP53 NOPCHAP1 NOVA1 NOXA1 NPDC1 NPEPPS NPHP3
NPNT NRBP1 NSMCE4A NT5E NT5M NTNG1 NTPCR NUDT17 NUMB NUP210 NXF1 OAT OCRL OGDH OPHN1 OPLAH ORMDL3 OSBPL11 OTOP3 OTX1 P3H3 P3H4 P4HA1 PABPC1 PABPC3
PABPC4 PACS1 PALMD PALS1 PAM PANK1 PARS2 PARVB PAWR PBX2 PBXIP1 PCCB PCDH7 PCDH9 PCED1B PCYOX1 PDCD7 PDE5A PDGFB PDHA1 PDK4 PDZD11 PERP PEX11B PFDN5
PFKFB2 PFKL PFKM PFKP PGAM1 PGAM2 PGAM4 PGAP2 PGAP6 PGGHG PGLS PGM2 PGM2L1 PGPEP1 PHB2 PHF1 PHF20 PHLDB3 PHLPP2 PHPT1 PHYH PIBF1 PIEZO1 PIGK PIGZ
PIM2 PINK1 PIP4K2B PIP5K1C PITPNM2 PITRM1 PKD2 PKM PLA2G15 PLA2G4A PLA2G4F PLCB3 PLCD3 PLCG1 PLEKHA8 PLEKHA8P1 PLEKHG4 PLEKHG5 PLEKHN1 PLK2 PLPP1 PLPP5 PLSCR4 PLTP PLXNA2
PLXNA3 PLXNB1 PM20D2 PNCK PNISR PNKP PNPLA7 POFUT1 POLB POLR3D POLR3GL PON2 POP5 PPA1 PPA2 PPCS PPIC PPIP5K2 PPM1H PPM1K PPM1M PPP1R12A PPP1R14B PPP1R18 PPP1R37
PPP1R3E PPP2R2B PPP2R5A PPP3CA PPP4R1 PPP6R2 PPT1 PRCP PRDX1 PRDX2 PRDX4 PRDX5 PREPL PRKAB2 PRKCA PRMT1 PROCA1 PROS1 PRPH PRR13 PRRG1 PSAP PSD PSD4 PSEN2
PSKH1 PSMA2 PSME1 PSMG1 PTBP2 PTGES PTGR2 PTK6 PTPN14 PTPN6 PTPRG PTPRK PTPRU PUS7 PXK PYGL QSOX1 QTRT1 R3HDM4 RAB13 RAB17 RAB5B RABIF RACK1 RADX
RALGAPA2 RAP1GAP2 RAPGEF2 RASA2 RASGEF1A RBBP9 RBM11 RBM19 RCCD1 RDH10 REEP1 REEP3 RENBP REPS1 RETREG1 RFK RGL3 RGS11 RGS2 RHBDD3 RHBDF2 RHOB RHOBTB1 RHOC RHOD
RHPN1 RHPN2 RHPN2P1 RIC1 RILP RIMS3 RIOK3 RIOX2 RMDN3 RNASEL RNASET2 RNF123 RNF141 RNF146 RNF149 RNF168 RNF170 RNF185 RNF2 RNF34 RNF38 RNF41 RNF5 ROCK1 RPGR
RPL12 RPL13 RPL13A RPL14 RPL15 RPL19 RPL24 RPL27A RPL29 RPL3 RPL4 RPL6 RPL7A RPL8 RPLP0 RPLP0P6 RPS11 RPS14 RPS2 RPS27L RPS4X RPS8 RPUSD2 RRP12 RSBN1
RSRP1 RTN4 RTN4RL1 RUFY3 RUNDC3B RUSF1 RXYLT1 S100A13 SAMD4A SAMM50 SAT2 SATB1 SATB2 SAXO6 SBF2 SCAMP3 SCFD2 SCIN SCML2 SCP2 SCRN2 SDC4 SEC23A SELENBP1 SEMA3D
SENP7 SERAC1 SERBP1 SERF2 SERHL SERHL2 SERPINE2 SERPINI1 SERTAD1 SERTAD3 SESN1 SESN3 SEZ6L2 SFMBT1 SFPQ SFXN4 SH3BGRL3 SH3PXD2A SH3RF1 SHC2 SHISA5 SHLD3 SHTN1 SI SIDT2
SIRT2 SIRT3 SIRT4 SIRT5 SKIC8 SLAIN1 SLC10A7 SLC11A2 SLC12A9 SLC16A2 SLC16A6 SLC1A3 SLC20A2 SLC22A3 SLC22A5 SLC25A11 SLC25A13 SLC25A20 SLC25A23 SLC25A24 SLC25A29 SLC25A30 SLC25A35 SLC25A37 SLC25A39
SLC27A1 SLC27A2 SLC27A3 SLC27A4 SLC30A1 SLC30A4 SLC35D1 SLC35D2 SLC35D4 SLC37A4 SLC38A9 SLC40A1 SLC41A3 SLC50A1 SLC52A1 SLC52A2 SLC5A6 SLC66A3 SLC6A8 SLC75A1 SLC7A2 SLC9A7 SLC9A8 SLIT1 SLIT2
SMARCC1 SMARCD1 SMIM14 SMS SNAP91 SNCG SNX12 SNX16 SOBP SOD2 SOWAHA SOWAHB SOX5 SP110 SPAG1 SPATA20 SPG11 SPG7 SPIRE1 SPSB2 SPTBN4 SQOR SRD5A3 SRSF5 SSH3
SSR1 ST3GAL5 ST6GALNAC5 STAG2 STAP2 STARD7 STAT1 STAT3 STAU2 STK26 STK38L STK39 STX12 STX1A STXBP2 STXBP5L SUCLG1 SUCO SUMF1 SUMF2 SUOX SUPT16H SUPT20H SURF1 SUSD6
SVIP SWAP70 SWT1 SYNE4 SYNGR1 SYNGR2 SYNJ1 SYPL1 SYT12 SYT4 SYTL2 SZRD1 TADA2B TAF12 TAF1D TAGLN TAP1 TARBP1 TARS3 TBC1D8 TBKBP1 TC2N TCEAL1 TCIRG1 TEC
TENT5A TENT5C TEP1 TERF2IP TFPI TGFA THOC2 THOC6 TIMP1 TJP3 TKT TM7SF2 TMA16 TMBIM1 TMED3 TMEM117 TMEM120A TMEM131L TMEM134 TMEM135 TMEM141 TMEM143 TMEM147 TMEM167B TMEM192
TMEM240 TMEM25 TMEM38B TMEM63C TMEM70 TMEM87A TNFRSF10A TNFRSF10B TNFRSF10C TNFRSF10D TNFRSF19 TNFRSF21 TNFRSF25 TNIK TNPO1 TOM1 TOP1MT TP53I13 TPTEP2-CSNK1E TRANK1 TRAP1 TRAPPC11 TRAPPC14 TRHDE TRIB1
TRIM13 TRIM24 TRIM3 TRIM36 TRIM7 TRIO TRPT1 TSC22D3 TSPAN13 TSPAN4 TSPYL1 TSPYL2 TSPYL6 TTC13 TTC14 TTC19 TTC27 TTC28 TTC3 TTLL12 TTLL3 TUBGCP6 TUSC2 TWIST1 TXN2
TYRO3 TYSND1 UACA UBA1 UCP2 UGCG UGP2 ULK2 UNC119 UNC13B UNC93B1 URGCP UROS USP15 USP25 USP46 USP47 USP53 USP54 USP8 USP9Y UTP20 UTRN VAMP1 VAMP2
VARS1 VASP VAT1 VCL VDAC1 VHL VIM VPS25 VPS33A VPS52 VTN VWA8 WASF1 WBP4 WDR3 WDR45B WDR46 WDR70 WDR91 WEE1 WNK3 WSB2 XKR8 XPC XPR1
XRCC6 XRN1 XXYLT1 YBX3 YIPF2 YJEFN3 ZC3H6 ZCCHC2 ZCCHC3 ZCRB1 ZFP36 ZFP36L1 ZFTRAF1 ZFYVE16 ZHX2 ZKSCAN2 ZMAT3 ZNF124 ZNF136 ZNF207 ZNF217 ZNF236 ZNF251 ZNF335 ZNF385A
ZNF513 ZNF670 ZNF704 ZSWIM8 ZYX
